Therapeutic Target Database, clinical trial target

Drugs by highest clinical status
Phase 3: BI 1015550; DENBUFYLLINE (inhibitor); SOTB07 (inhibitor)
Phase 2: AN-2898 (inhibitor); GPD-1116 (inhibitor); TA-7906 (inhibitor); HT-0712 (inhibitor); TOFIMILAST (inhibitor); AWD-12-281 (inhibitor); LIRIMILAST (inhibitor); Oglemilast (inhibitor); MK-0873 (inhibitor); OX-914 (inhibitor); CC-1088 (inhibitor); Revamilast (inhibitor); Piclamilast (inhibitor)
Phase 1: AVE-8112 (inhibitor); MEM-1414 (inhibitor); GSK-356278 (inhibitor); Ronomilast (inhibitor)
Discontinued in Phase 2: Filaminast (inhibitor); CI-1018 (inhibitor); KW-4490 (inhibitor); V-11294A (inhibitor); Daxalipram (inhibitor); CDP840 (inhibitor); LAS-37779 (inhibitor)
Discontinued in Phase 1: SCH-351591 (inhibitor); YM-976 (inhibitor); D-4418 (inhibitor)
Terminated: TJN-598 (inhibitor); GW-3600 (inhibitor); NIK-616 (inhibitor); Torbafylline (modulator); D-22888 (modulator)
Investigative: 3-(2-Bromophenyl)-2-thioxo-(1H )-quinazolin-4-one (inhibitor); 8-Bromo-Adenosine-5'-Monophosphate (inhibitor); 8-(3-Nitro-phenyl)-6-phenyl-[1,7]naphthyridine (inhibitor); Benzyl-(2-thiophen-2-yl-quinazolin-4-yl)-amine (inhibitor); Benzyl-(2-imidazol-1-yl-quinazolin-4-yl)-amine (inhibitor); CI-1044 (inhibitor); RS-14491 (inhibitor); NITRAQUAZONE (inhibitor); (R)-Rolipram (inhibitor); Benzyl-(2-pyridin-3-yl-quinazolin-4-yl)-amine (inhibitor); (S)-Rolipram (inhibitor); AL-59640 (modulator); ZL-N-91 (modulator); CH-3697 (modulator); KF-66490 (inhibitor); Benzyl-(2-phenyl-quinazolin-4-yl)-amine (inhibitor); L-454560 (inhibitor); CHF-5480 (inhibitor); ASP-3258 (inhibitor); TAS-203 (inhibitor); OCID-2987 (inhibitor); CD-160130 (inhibitor); Benzyl-(2-pyridin-4-yl-quinazolin-4-yl)-amine (inhibitor); L-869298 (inhibitor); SOPHOFLAVESCENOL (inhibitor); UCB-101333-3 (inhibitor); RS-25344 (inhibitor); ROLIPRAM (inhibitor); KURARINOL (inhibitor); KURAIDIN (inhibitor); S,S-(2-Hydroxyethyl)Thiocysteine (inhibitor); isobutylmethylxanthine (inhibitor)

Function: May be involved in mediating central nervous system effects of therapeutic agents ranging from antidepressants to antiasthmatic and anti-inflammatory agents. Hydrolyzes the second messenger cAMP, which is a key regulator of many important physiological processes.
EC number: EC 3.1.4.53
Class: Phosphoric diester hydrolase
Synonyms: cAMP-specific 3',5'-cyclic phosphodiesterase 4B; Type 4B cAMP phosphodiesterase; Type 4 cyclic adenosine monophosphate phosphodiesterase (type 4 PDE); PDE32; DPDE4
Gene: PDE4B
Target: Phosphodiesterase 4B (PDE4B)
